Organism: Homo sapiens
Source: Harmonizome dataset DisGeNET Gene-Phenotype Associations
Set type: phenotype
Association: gene-phenotype associations curated from genetic association studies
Measurement: genetic association by data aggregation from genome-wide association and other genetic association studies

Genes (17):
- PACC1 (proton activated chloride channel 1)
- HOXC5 (homeobox C5)
- ATG16L1 (autophagy related 16 like 1)
- GZMB (granzyme B)
- CRP (C-reactive protein)
- EMP1 (epithelial membrane protein 1)
- CYLD (CYLD lysine 63 deubiquitinase)
- TLR4 (toll like receptor 4)
- TNMD (tenomodulin)
- LCN2 (lipocalin 2)
- CYP1A1 (cytochrome P450 family 1 subfamily A member 1)
- GNLY (granulysin)
- KLK3 (kallikrein related peptidase 3)
- PPIB (peptidylprolyl isomerase B)
- CXCL8 (C-X-C motif chemokine ligand 8)
- AMBP (alpha-1-microglobulin/bikunin precursor)
- SLC9A6 (solute carrier family 9 member A6)

Set: Bacteriuria
A urinary system disease which consists of the presence of bacteria in urine. (Human Disease Ontology, DOID_1412)
Link: https://www.disgenet.org/browser/0/1/0/C0004659
